dna damage
Homo sapiens, Harmonizome dataset GAD Gene-Disease Associations

Set type: disease
Association: gene-disease associations curated from genetic association studies
Measurement: genetic association by data aggregation from genome-wide association and other genetic association studies

Genes (38):
- ACE (angiotensin I converting enzyme)
- ADH1B (alcohol dehydrogenase 1B (class I), beta polypeptide)
- AGT (angiotensinogen)
- ALDH2 (aldehyde dehydrogenase 2 family member)
- APEX1 (apurinic/apyrimidinic endodeoxyribonuclease 1)
- AS3MT (arsenite methyltransferase)
- BRCA1 (BRCA1 DNA repair associated)
- BRCA2 (BRCA2 DNA repair associated)
- CAT (catalase)
- COMT (catechol-O-methyltransferase)
- CYBA (cytochrome b-245 alpha chain)
- CYP1A1 (cytochrome P450 family 1 subfamily A member 1)
- CYP2E1 (cytochrome P450 family 2 subfamily E member 1)
- CYP3A5 (cytochrome P450 family 3 subfamily A member 5)
- EPHX1 (epoxide hydrolase 1)
- EPHX3 (epoxide hydrolase 3)
- EPHX4 (epoxide hydrolase 4)
- ERCC2 (ERCC excision repair 2, TFIIH core complex helicase subunit)
- GPX1 (glutathione peroxidase 1)
- GSTA1 (glutathione S-transferase alpha 1)
- GSTM1 (glutathione S-transferase mu 1)
- GSTO1 (glutathione S-transferase omega 1)
- GSTP1 (glutathione S-transferase pi 1)
- GSTT1 (glutathione S-transferase theta 1)
- HP (haptoglobin)
- MLH1 (mutL homolog 1)
- MTHFR (methylenetetrahydrofolate reductase)
- MTR (5-methyltetrahydrofolate-homocysteine methyltransferase)
- OGG1 (8-oxoguanine DNA glycosylase)
- PON1 (paraoxonase 1)
- RAD51 (RAD51 recombinase)
- SOD2 (superoxide dismutase 2)
- UGT1A1 (UDP glucuronosyltransferase family 1 member A1)
- UGT1A7 (UDP glucuronosyltransferase family 1 member A7)
- XPC (XPC complex subunit, DNA damage recognition and repair factor)
- XRCC1 (X-ray repair cross complementing 1)
- XRCC3 (X-ray repair cross complementing 3)
- XRCC6 (X-ray repair cross complementing 6)
